Organism: Homo sapiens
Source: Enrichr library UK Biobank GWAS v1
Set type: genes mapped to variants associated with a trait
Resource: https://www.ukbiobank.ac.uk/tag/gwas/

Genes (28):
- SLC19A1 (solute carrier family 19 member 1)
- COX7C (cytochrome c oxidase subunit 7C)
- CDC42EP3 (CDC42 effector protein 3)
- PHLDB3 (pleckstrin homology like domain family B member 3)
- DKK1 (dickkopf Wnt signaling pathway inhibitor 1)
- HELT (helt bHLH transcription factor)
- POM121L12 (POM121 transmembrane nucleoporin like 12)
- MEF2C (myocyte enhancer factor 2C)
- PCDH20 (protocadherin 20)
- TNFSF18 (TNF superfamily member 18)
- CELSR1 (cadherin EGF LAG seven-pass G-type receptor 1)
- MLLT3 (MLLT3 super elongation complex subunit)
- BRINP1 (BMP/retinoic acid inducible neural specific 1)
- THRB (thyroid hormone receptor beta)
- IPMK (inositol polyphosphate multikinase)
- ADAMTS6 (ADAM metallopeptidase with thrombospondin type 1 motif 6)
- LARP4B (La ribonucleoprotein 4B)
- TIMD4 (T cell immunoglobulin and mucin domain containing 4)
- CSNK2A1 (casein kinase 2 alpha 1)
- LAMA3 (laminin subunit alpha 3)
- DAPP1 (dual adaptor of phosphotyrosine and 3-phosphoinositides 1)
- DUSP4 (dual specificity phosphatase 4)
- LHX1 (LIM homeobox 1)
- MUC7 (mucin 7, secreted)
- ADH6 (alcohol dehydrogenase 6 (class V))
- GLRA1 (glycine receptor alpha 1)
- ADGRA3 (adhesion G protein-coupled receptor A3)
- DIAPH3 (diaphanous related formin 3)

Gene list: Hearing test done 4849 1
